Disease: Crumpled long bones
Species: Homo sapiens
Database: DisGeNET, all sources
UMLS: C1970497
Class: Finding

Score 0.1 to 0.3 (6):
COL1A1, COL1A2, LRP5, P4HB, SEC24D, CRTAP
